MRPS27
Homo sapiens, miEAA, miRTarBase mature

microRNAs (63):
- hsa-miR-4648
- hsa-miR-6867-3p
- hsa-miR-27b-3p
- hsa-miR-6818-5p
- hsa-miR-211-5p
- hsa-miR-4713-5p
- hsa-miR-5193
- hsa-miR-216a-3p
- hsa-miR-4469
- hsa-miR-6729-5p
- hsa-miR-642a-5p
- hsa-miR-4646-3p
- hsa-miR-4733-5p
- hsa-miR-496
- hsa-miR-2276-5p
- hsa-miR-6778-5p
- hsa-miR-4428
- hsa-miR-613
- hsa-miR-1825
- hsa-miR-4649-5p
- hsa-miR-188-3p
- hsa-miR-2116-3p
- hsa-miR-657
- hsa-miR-6793-3p
- hsa-miR-155-5p
- hsa-miR-3681-3p
- hsa-miR-2114-5p
- hsa-miR-4654
- hsa-miR-206
- hsa-miR-150-5p
- hsa-miR-3688-5p
- hsa-miR-4685-3p
- hsa-miR-148b-3p
- hsa-miR-6716-5p
- hsa-miR-1233-5p
- hsa-miR-1-3p
- hsa-miR-7113-3p
- hsa-miR-3665
- hsa-miR-4287
- hsa-miR-6892-3p
- hsa-miR-4267
- hsa-miR-6858-3p
- hsa-miR-6749-3p
- hsa-miR-4667-3p
- hsa-miR-629-3p
- hsa-miR-4769-5p
- hsa-miR-3154
- hsa-miR-198
- hsa-miR-27a-3p
- hsa-miR-2355-5p
- hsa-miR-3679-3p
- hsa-miR-891a-3p
- hsa-miR-128-3p
- hsa-miR-6832-3p
- hsa-miR-1470
- hsa-miR-152-3p
- hsa-miR-204-5p
- hsa-miR-218-5p
- hsa-miR-532-3p
- hsa-miR-576-3p
- hsa-miR-148a-3p
- hsa-miR-3151-3p
- hsa-miR-299-3p
